Organism: Danio rerio
Source: ZFIN single-gene phenotypes, by affected structure or process
Aspect: biological process

Genes whose perturbation gives this phenotype (2):
- notch1b (notch receptor 1b): (decreased process quality) notch1b<sa11236/sa11236> ZDB-PUB-200422-37
- piezo2a (piezo-type mechanosensitive ion channel component 2a): (decreased process quality) WT + MO1-piezo2a ZDB-PUB-200422-37

Phenotype: aortic valve morphogenesis
The process in which the structure of the aortic valve is generated and organized.
Identifier: GO:0003180
Parent terms: is a heart valve morphogenesis; part of aortic valve development
